# collagen fibril organization

Organism: Bos taurus
Source: Gene Ontology annotations
Aspect: biological process
Evidence codes: IBA biological aspect of ancestor; IC inferred by curator; IEA electronic annotation; ISS sequence or structural similarity; NAS non-traceable author statement

Any process that determines the size and arrangement of collagen fibrils within an extracellular matrix.

Genes annotated directly (15):
- COL4A2 (collagen type IV alpha 2 chain): involved in, NAS PMID:29853175
- COL4A1 (collagen type IV alpha 1 chain): involved in, NAS PMID:29853175
- OPTC (opticin): involved in, ISS; IBA; IEA
- COL5A1 (collagen type V alpha 1 chain): involved in, NAS PMID:29853175; NAS PMID:37158802; IBA; IEA
- COL3A1 (collagen type III alpha 1 chain): involved in, NAS PMID:29853175
- ADAMTS2 (ADAM metallopeptidase with thrombospondin type 1 motif 2): involved in, IC PMID:11408482; IEA
- TGFB2 (transforming growth factor beta 2): involved in, ISS
- COL1A2 (collagen type I alpha 2 chain): involved in, NAS PMID:29853175; IBA
- P3H4 (prolyl 3-hydroxylase family member 4 (inactive)): involved in, IBA; IEA
- COL1A1 (collagen type I alpha 1 chain): involved in, NAS PMID:29853175; IBA; IEA
- COL2A1 (collagen type II alpha 1 chain): involved in, IBA; IEA
- COL5A3 (collagen type V alpha 3 chain): involved in, NAS PMID:29853175; IBA
- LOXL2 (lysyl oxidase like 2): involved in, IEA; ISS; IBA
- SCX (scleraxis bHLH transcription factor): involved in, ISS
- COL5A2 (collagen type V alpha 2 chain): involved in, NAS PMID:29853175; NAS PMID:37158802; IEA

Genes annotated directly: involved in, IEA (11):
DDR2 ADAMTS12 CYP1B1 ADAMTS3 COMP PXDN ADAMTS19 FMOD ADAMTS14 SERPINF2 GREM1

Genes annotated directly: involved in, IBA (12):
COL11A1 COL11A2 CRTAP DPT LOX LOXL1 LOXL3 LOXL4 P4HA1 PLOD1 PLOD3 SERPINH1

Complexes and other annotated entities (6):
- Collagen type I trimer: involved in, NAS PMID:29853175
- Collagen type V trimer variant 1: involved in, NAS PMID:37158802
- Collagen type IV trimer variant 1: involved in, NAS PMID:29853175
- Collagen type V trimer variant 3: involved in, NAS PMID:29853175
- Collagen type III trimer: involved in, NAS PMID:29853175
- Collagen type V trimer variant 2: involved in, NAS PMID:29853175

Identifier: GO:0030199
Synonyms: collagen fibril organisation; fibrillar collagen organization
Parent terms: is a extracellular matrix organization
